Gene list: LAT-PLC-gamma-1-p85-GRB2-CBL-VAV-SLP-76 signaling complex, C305 activated
Species: Homo sapiens
Database: Harmonizome dataset CORUM Protein Complexes
Link: http://mips.helmholtz-muenchen.de/genre/proj/corum/complexdetails.html?id=2529
Set type: protein complex
Association: protein-protein complex associations from curated complexes
Measurement: association by literature curation

Genes (7):
PIK3R1, CBL, PLCG1, LAT, VAV1, LCP2, GRB2
